microRNA: rno-miR-1843b-3p
Species: Rattus norvegicus
Database: miRDB v6.0
Method: targets predicted by MirTarget, scored from 50 to 100; a score above 80 is most likely real

Predicted targets, score 80 to 90 (1):
- Zfp644 (zinc finger protein 644)

Predicted targets, score 90 to 100 (2):
Ndc1 Slamf6
